Compound: DOXP
Species: Homo sapiens
Database: DSigDB
Evidence: text mining of abstracts

Genes named with it (4):
- INHA (inhibin subunit alpha): PMID 24010408, 20208174, 21290548, 22526204, 23816706, 23650515
- FES (FES proto-oncogene, tyrosine kinase): PMID 24733528, 24330621, 21335099, 19782428, 23408416, 20627615
- DECR1 (2,4-dienoyl-CoA reductase 1): PMID 22690952, 20208174, 21290548, 24806808, 22894148
- NLN (neurolysin): PMID 21225077, 20149406, 23954075, 20429517, 22733207, 20656306
